Transcription factor: SRB2 (Srb2p)
Species: Saccharomyces cerevisiae
Database: TFLink, small- and large-scale evidence

Targets (19):
- CAD1 (Cad1p)
- CIT3 (citrate (Si)-synthase CIT3)
- EFM5 (protein-lysine N-methyltransferase)
- ERG26 (sterol-4-alpha-carboxylate 3-dehydrogenase (decarboxylating))
- FBA1 (fructose-bisphosphate aldolase FBA1)
- HEM4 (uroporphyrinogen-III synthase HEM4)
- LEU1 (3-isopropylmalate dehydratase LEU1)
- MOG1 (Ran GTPase-binding protein MOG1)
- NPA3 (GTPase NPA3)
- OSH7 (oxysterol-binding protein related protein OSH7)
- POL5 (DNA-directed DNA polymerase)
- RPL18B (60S ribosomal protein eL18 RPL18B)
- RPS19A (40S ribosomal protein eS19 RPS19A)
- SED1 (Sed1p)
- SNX41 (Snx41p)
- TDH3 (glyceraldehyde-3-phosphate dehydrogenase (phosphorylating) TDH3)
- TOS6 (Tos6p)
- UPS1 (Ups1p)
- ZRT1 (high-affinity Zn(2+) transporter ZRT1)
